microRNA set: signal recognition particle receptor complex
Species: Homo sapiens
Database: miEAA, miRPathDB GO Cellular component mature

microRNAs (1):
hsa-miR-421
